Organism: Mus musculus
Source: CellMarker 2.0
Tissue: Lung
Condition: normal

Marker genes (20):
- Pdcd1 (programmed cell death 1): reported as PD-1; experiment (PMID 31991489)
- Ikzf1 (IKAROS family zinc finger 1): experiment (PMID 30682454)
- Cd4 (CD4 antigen): experiment (PMID 33536445)
- Foxp3 (forkhead box P3): experiment (PMID 33536445)
- Cd3e (CD3 antigen, epsilon polypeptide): reported as CD3; experiment (PMID 31829999)
- Tnfsf10 (tumor necrosis factor (ligand) superfamily, member 10): experiment (PMID 30682454)
- Acp2 (acid phosphatase 2, lysosomal): reported as LAP; experiment (PMID 31991489)
- Tnfrsf18 (tumor necrosis factor receptor superfamily, member 18): experiment (PMID 31991489)
- Ctla4 (cytotoxic T-lymphocyte-associated protein 4): experiment (PMID 33536445)
- Il12a (interleukin 12a): reported as IL-12p35; experiment (PMID 31991489)
- Nrp1 (neuropilin 1): experiment (PMID 31991489)
- Ikzf2 (IKAROS family zinc finger 2): reported as Helios; experiment (PMID 31991489)
- Ikzf3 (IKAROS family zinc finger 3): experiment (PMID 30682454)
- Il10 (interleukin 10): experiment (PMID 30682454)
- Entpd1 (ectonucleoside triphosphate diphosphohydrolase 1): experiment (PMID 31991489)
- Il2ra (interleukin 2 receptor, alpha chain): experiment (PMID 30682454)
- Lag3 (lymphocyte-activation gene 3): experiment (PMID 31991489)
- Nt5e (5' nucleotidase, ecto): reported as CD73; experiment (PMID 31991489)
- Cd274 (CD274 antigen): experiment (PMID 30682454)
- GARR: experiment (PMID 31991489)

Cell type: Regulatory T(Treg) cell, Lung
Cell Ontology: CL:0000815
Papers: Induction of human regulatory innate lymphoid cells from group 2 innate lymphoid cells by retinoic acid. The Journal of allergy and clinical immunology 2019 (PMID 30682454) | Soluble PD-L1 improved direct ARDS by reducing monocyte-derived macrophages. JCI insight 2019 (PMID 31829999) | Allergen alters IL-2/伪IL-14-based Treg expansion but not tolerance induction in an allergen-specific mouse model. Allergy 2020 (PMID 31991489) | CD39 + PD-1 + CD8 + T cells mediate metastatic dormancy in breast cancer. Nature communications 2021 (PMID 33536445)
